Organism: Homo sapiens
Source: miEAA, NPInter precursor

microRNAs (1):
hsa-mir-411

microRNA set: RP11-626G11.3
